Organism: Mus musculus
Source: UniBind robust binding sites (part 3 of 5)
Method: ChIP-seq peaks with a well-placed motif match, within 1000 bases of a transcription start site; from most of the collection's experiments

Genes with a site, most supported first, continued:
Fbxl4, ENSMUSG00000107859, Casp8ap2, Srsf12, Pnrc1, Slc35a1, Rigi, Dnaja1, Mir207, Nol6, Ube2r2, Ubap1, Dctn3, Galt, Stoml2, Hrct1, Zbtb5, Slc25a51, Tdrd7, Alg2, Sec61b, Nr4a3, Erp44, Invs, Plppr1,
Zfp189, Mrpl50, Abca1, Pakap, D630039A03Rik, Hsdl2, Inip, Rgs3, Tle1, C630043F03Rik, Mpdz, Zdhhc21, Gm11415, Rraga, Gm13273, Cdkn2b, Tusc1, Plaa, Cyp2j6, Tm2d1, ENSMUSG00000088548, ENSMUSG00000076294, Usp1, Atg4c, Ube2u,
Ube2uos, Ak4, Sgip1, Oma1, Acot11, Scp2, Tut4, Orc1, Prpf38a, Cc2d1b, Gm12743, Osbpl9, Ttc39a, Ttc39aos1, Faf1, Tal1, Efcab14, C530005A16Rik, Prdx1, Ccdc163, Mmachc, Hpdl, Urod, Hectd3, Dmap1,
St3gal3, Cdc20, Ppcs, Zmynd12, Scmh1, Gm8439, Zfp69, Col9a2, Trit1, Bmp8a, Mycbp, Mtf1, Cdca8, Airim, Eva1b, Psmb2, Ak2, Txlna, Gm23845, Epb41, ENSMUSG00000070717, Ythdf2, Snora44, ENSMUSG00000064949, ENSMUSG00000080615,
Phactr4, Map3k6, Sytl1, Gpn2, Gm29942, Sh3bgrl3, Cnksr1, Slc30a2, Rsrp1, Clic4, Gm12982, Eloa, Id3, ENSMUSG00000066178, Usp48, Ddost, Cda, Micos10, ENSMUSG00000086159, Arhgef19, Fhad1os1, Tmem51, Tmem51os1, Gm13062, Mir7021,
ENSMUSG00000028590, Zfp933, Miip, Fv1, Lzic, Nmnat1, Ca6, ENSMUSG00000082140, Per3, Vamp3, Tas1r1, Tnfrsf25, Dffb, Cep104, Arhgef16, Mib2, Ssu72, Aurkaip1, Sdf4, B3galt6, Gm16008, Ttll10, Gm13648, Gtpbp10, Fgl2,
Fam185a, Ccdc146, Armc10, Fbxl13, Pmpcb, Orc5, 6030443J06Rik, Cdk5, Fastk, Abcf2, 2900005J15Rik, Dpp6, Nom1, Dnajb6, ENSMUSG00000053121, Gm42450, Ost4, Atraid, Eif2b4, Snx17, Ppm1g, Babam2, ENSMUSG00000107036, Maea, Tnip2,
Acox3, Grpel1, 2210406O10Rik, Gm43184, Gm43183, Sepsecs, Anapc4, Gm40304, Wdr19, Lias, Rpl9, Ugdh, Gm43282, Tmem33, Gm40314, Slc30a9, Nfxl1, Tec, Fip1l1, Gm42575, Gm28865, Srd5a3, Srp72, Uba6, Gm42623,
Btc, Sdad1, Shroom3, 2010109A12Rik, Ccni, Ccng2, ENSMUSG00000098396, 5430416N02Rik, ENSMUSG00000098711, ENSMUSG00000098793, Gm42690, Lin54, Cops4, ENSMUSG00000087786, Coq2, Gm15844, Zfp326, Ccdc18, Tmed5, Dr1, Pigg, Gm43081, Slc49a3, Zfp1007, Gm15446,
Golga3, ENSMUSG00000086247, Gm42778, Lhfpl7, Ficd, Sart3, Iscu, Kctd10, Ube3b, Cox6a1, ENSMUSG00000107288, Sirt4, ENSMUSG00000086849, Bicdl1, Fbxw8, Spring1, Rnft2, Gm43051, Rbm19, Vps29, Rad9b, Anapc7, Anapc5, Cdk2ap1, Gtf2h3,
Eif2b1, Ran, Gm42992, Gm43019, Bcl7b, Hip1, Rhbdd2, Tmem120a, Styxl1, Mdh2, Lrwd1, Alkbh4, Cux1, Ap1s1, Srrt, Zkscan1, Zfp113, Lamtor4, Pdgfa, Gpr146, Ints1, Tmem184a, Psmg3, Gm26938, Brat1,
Tnrc18, Spdye4b, Rbak, Zfp316, Kdelr2, Gm20635, Daglb, ENSMUSG00000097287, Eif2ak1, ENSMUSG00000075569, Zfp655, Gtf3a, D5Ertd605e, Pomp, Slc7a1, Gm15408, Asns, Ica1, Tmem106b, Tmem168, Cav2, Zfp800, Atp6v1f, ENSMUSG00000086542, Cald1,
Zc3hav1, Ift56, Fmc1, Luc7l2, Rab19, Mkrn1, Gm10244, Ezh2, Pdia4, Lrrc61, Tmem176a, Tmem176b, Malsu1, ENSMUSG00000108236, Skap2, Gm44077, Tax1bp1, Gm43966, Prr15, 9130019P16Rik, Nod1, Gars1, Avl9, Nt5c3, Vmn1r4,
Tnip3, Serbp1, Gm42889, Krcc1, Mir8112, Rnf103, Mrpl35, Rnf181, Vamp5, Vamp8, Hk2, Mrpl53, ENSMUSG00000087578, Mogs, Rtkn, Tet3, Stambp, Tex261, Gm44127, Cct7, Pradc1, Alms1, Nat8f2, Tprkb, Nat8f1,
C87436, Gm28719, Snrnp27, Gmcl1, Gm44036, Rab43, Rpn1, Ruvbl1, ENSMUSG00000097693, 1810044D09Rik, Nr2c2, ENSMUSG00000108185, Setmar, Arl8b, ENSMUSG00000100219, Srgap3, Gm44081, Ogg1, Gm15492, Camk1, Vhl, Tatdn2, Sec13, Vgll4, Gm44206,
Efcab12, ENSMUSG00000093105, Erc1, Slc25a18, M6pr, Ptpn6, Zfp384, Ing4, Gm44597, Nop2, ENSMUSG00000030337, Tapbpl, Scnn1a, ENSMUSG00000101191, Itfg2, BC064078, Bcl2l14, Dusp16, Gpr19, 2810454H06Rik, Lockd, H4c16, Gm43969, Arhgdib, Eps8,
Dera, Mgst1, Aebp2, Gm44013, Sox5, Gm43931, ENSMUSG00000085414, Fgfr1op2, Ints13, Tmtc1, Sinhcaf, Gm21814, Myadm, Leng1, Gm15929, Cdc42ep5, Eps8l1, Hspbp1, Rpl28, Zfp787, Gm45841, Gm36371, Gm45069, Zfp418, ENSMUSG00000098900,
ENSMUSG00000110105, Clcn4, Mir5620, Zfp606, Zfp110, Rps5, Ube2m, Crxos, Gm29442, Prkd2, Ccdc61, Qpctl, Ercc1, Gemin7, Clasrp, Clptm1, Tomm40, Gm16174, Zfp235, Zfp94, Phldb3, Gsk3a, Hnrnpul1, Cyp2f2, Mia,
Gm21983, Zfp59, Paf1, Med29, Mrps12, Sars2, Yif1b, Zfp84, Zfp27, Mir7668, Cox7a1, Nfkbid, Lin37, Rbm42, Gm26935, Fam187b, Uba2, Gm12758, ENSMUSG00000086526, 1600014C10Rik, Gm33989, 2610021A01Rik, Zfp175, Gm44818, Gm44780,
1700008O03Rik, Irf3, Bcl2l12, Nosip, Prrg2, Gm45713, Flt3l, Snrnp70, Nipa2, ENSMUSG00000087178, Selenos, Gm45081, Lrrk1, Cers3, Lrrc28, ENSMUSG00000109021, Mctp2, Gm45004, Fanci, Polg, ENSMUSG00000108599, Ticrr, Ngrn, Sec11a, 2900076A07Rik,
Efl1, Saxo2, Gm10610, Eed, E230029C05Rik, Gm44861, Crebzf, Tmem126a, Gm44907, Thrsp, Rsf1, Aamdc, Clns1a, Rsf1os2, Tsku, Emsy, ENSMUSG00000108985, Ppme1, C2cd3, Ucp2, Mrpl48, Fam168a, Anapc15, Nup98, Rhog,
Trim21, ENSMUSG00000109756, Trim12c, Trim30a, Arfip2, ENSMUSG00000089847, Gm45799, Rrp8, Ilk, Ppfibp2, Rpl27a, Tmem9b, 4930431P19Rik, Mical2, 1110004F10Rik, ENSMUSG00000087621, Snord14a, Rps13, Gm44777, Xylt1, Rexo5, Eri2, Uqcrc2, Gm45112, Gm6905,
Sh2b1, Tufm, Atxn2l, Sult1a1, Ino80e, Hirip3, Taok2, Rnf40, Cfap119, Ctf1, Setd1a, Prss36, Bag3, Bub3, Lhpp, Ptpre, Cfap46, Spef1l, Fuom, Echs1, Urah, Pkp3, Rnh1, Phrf1, Pidd1,
ENSMUSG00000098859, ENSMUSG00000099151, ENSMUSG00000099103, Osbpl5, Ppfia1, Fadd, Pnpla6, Rps23rg1, Trappc5, Gm45231, Map2k7, Gm49320, Snapc2, ENSMUSG00000096957, Naxd, Arhgef7, Champ1, Slc25a15, 1810012K16Rik, Kat6a, Gins4, Tcim, ENSMUSG00000109237, Letm2, ENSMUSG00000043794,
Nsd3, Thap1, 2310008N11Rik, Zfp703, Plpbp, ENSMUSG00000091154, Dusp26, Dctn6, Trmt9b, Tusc3, Fat1, ENSMUSG00000110409, Ufsp2, Cfap96, Stox2, Hmgb2, Yjefn3, Gatad2a, Cope, Ddx49, Kxd1, Mast3, Use1, Fam32a, Tmem38a,
Smim7, Nr3c2, Tbc1d9, ENSMUSG00000074228, Ndufb7, Gm45823, Rfx1, C330011M18Rik, Dcaf15, Nanos3, Rnaseh2a, Dhps, Cyld, Nup93, Gm15890, Gm31036, Csnk2a2, Gins3, Pdp2, Cbfb, ENSMUSG00000064494, Hsf4, E2f4, Tmem208, Fbxl9,
Edc4, Slc7a6os, Prmt7, Cdh1, Pdf, Zfhx3, Cmtr2, Il34, ENSMUSG00000085068, Cog4, Sf3b3, Gabarapl2, Kars1, Terf2ip, 1700030J22Rik, Taf1c, Meak7, Cotl1, Klhl36, ENSMUSG00000097702, Zc3h18, Piezo1, Aprt, Cdk10, Tcf25,
Galnt2, Agt, Exoc8, Egln1, ENSMUSG00000110492, Zfp1006, Casp4, Dcun1d5, Tmem123, ENSMUSG00000111061, Jrkl, Cep57, Fam76b, Gm47535, Sesn3, Kdm4d, Cwc15, Mre11a, Ankrd49, Panx1, Vstm5, Cep295, Gm5119, Zfp558, Zfp846,
Ppan, AB124611, Ccdc159, Tmem205, Zfp810, Gm7244, Kirrel3, Dcps, Ddx25, Pus3, Stt3a, Gm26787, Panx3, Vwa5a, Zfp202, Mir125b-1, Gm28119, Tbcel, Hinfp, C2cd2l, H2ax, ENSMUSG00000105072, Gm48853, Slc37a4, Scn2b,
Bace1, Pafah1b2, Bud13, Gm5617, Rbm7, Usp28, Sdhd, Timm8b, Pih1d2, Nkapd1, Fdxacb1, Cfap68, Ppp2r1b, Poglut3, Gm47887, Fbxo22, Snx33, Imp3, Snupn, Neil1, Csk, Stoml1, Cd276, ENSMUSG00000103486, Rplp1,
Calml4, Ints14, ENSMUSG00000111092, Rab8b, ENSMUSG00000111043, Leo1, 5730403I07Rik, Hmgn3, Gm29054, Cep162, Snx14, Bcl2a1b, Gm29094, Tmed3, 4930524O08Rik, Plscr2, U2surp, Gm28424, Atr, 1700065D16Rik, Atp1b3, Rasa2, Slco2a1, Mapkapk3, Cish,
Gm17040, Hemk1, Hyal3, Rbm5, Rbm6, Rnf123, Apeh, 4930447F24Rik, Usp19, Ndufaf3, ENSMUSG00000103103, Dalrd3, Arih2, Ip6k2, Celsr3, Tmem89, Ccdc51, Tma7, Rp31-ps19, Clasp2, Glb1, Tmppe, Cmtm7, Gpd1l, Osbpl10,
ENSMUSG00000080636, Tgfbr2, Azi2, Myd88, Xirp1, Slc25a38, Ulk4, ENSMUSG00000110863, Tcaim, Ppp2r3d, Tfe3, Dynlt3, 1810030O07Rik, Mir5617, Klhl13, Gm14523, Plac1, Mospd1, Mmgt1, Pls3, Efnb1, Gm14809, 2810403D21Rik, Brwd3, Hmgn5,
Pof1b, ENSMUSG00000084047, Sytl4, Nxf7, Tbc1d8b, Alg13, ENSMUSG00000083908, Kdm5c, Mbtps2, Bclaf3, Pdha1, Tcea1, ENSMUSG00000062588, ENSMUSG00000102272, Mybl1, Ncoa2, Tram1, Gm37138, Terf1, Rpl7, Gm38342, Sdhaf4, ENSMUSG00000102495, Lmbrd1, Ptp4a1,
Fam168b, Actr1b, Eif5b, Txndc9, Gm37265, Cnot11, ENSMUSG00000099576, Tpp2, Poglut2, Bivm, Ercc5, Slc40a1, Gm31812, Mars2, Satb2, ENSMUSG00000087022, Aox1, Ndufb3, Hycc2, Fzd7, Abi2, ENSMUSG00000086009, Mettl21a, ENSMUSG00000093956, Smarcal1,
Retreg2, Zfand2b, Gm5257, Farsb, Wdfy1, ENSMUSG00000104497, Cul3, Irs1, Gm47969, Gm16092, Gm7592, Gm55258, Cab39, 4933407L21Rik, ENSMUSG00000101328, Cops7b, Gigyf2, Gm4753, Ackr3, Cops8, Gm28199, Mir149, 9430060I03Rik, ENSMUSG00000101952, Macir,
Gm53038, B230216N24Rik, 1810006J02Rik, Zcchc2, Gm7160, Serpinb12, Steap3, Insig2, Gm37174, Prelp, Klhl12, Gm37935, ENSMUSG00000096712, Csrp1, ENSMUSG00000097113, Gm4258, ENSMUSG00000102277, Glrx2, Uchl5, Ro60, Gm29170, Ptgs2, Ptgs2os, Edem3, Lamc2,
Rgs8, Glul, Teddm2, Mir8114, Xpr1, ENSMUSG00000049881, Rasal2, Cop1, Gm26224, Prdx6, Sell, Gm26685, Gm32569, Tiprl, Mpc2, Gm37748, Olfml2b, Cfap126, Ufc1, Tstd1, Fh1, Exo1, Gm37858, Tfb2m, Cnst,
Gm37177, Susd4, ENSMUSG00000104022, Gm28172, Gm37168, Nenf, Hhat, Sertad4, Gm15867, Hsd11b1, Lamb3, Lrp11, ENSMUSG00000112146, Fuca2, ENSMUSG00000087400, Epb41l2, Calhm5, Gm47485, ENSMUSG00000097742, ENSMUSG00000111055, Traf3ip2os1, Mfsd4b2, Fig4, Cd164, Ostm1,
Qrsl1, Mcm9, Serinc1, Smpdl3a, Duxf3, Ccdc138, Anapc16, Ascc1, Sgpl1, Gm48086, Slc25a16, Pbld1, 1700023F02Rik, Gm31763, Jmjd1c, Egr2, Rhobtb1, A930033H14Rik, Ipmk, Ddt, Gstt2, Prmt2, Slc19a1, Tspear, Rrp1,
Pdxk, Slc1a6, Tpgs1, Polrmt, Rexo1, Mob3a, Sppl2b, Lsm7, Timm13, Pias4, Mrpl54, Smim44, Gm4924, Gm47073, Eid3, Gm40723, Tcp11l2, ENSMUSG00000089451, ENSMUSG00000112326, Prdm4, Fbxo7, ENSMUSG00000097692, ENSMUSG00000054027, Actr6, Bltp3b,
Metap2, Nr2c1, Socs2, ENSMUSG00000112439, Gm48427, Gm33782, Galnt4, Gm48768, Gm34574, Gm48884, Gm18409, Gm36283, Gm48851, Phlda1, ENSMUSG00000112706, Glipr1, Atxn7l3b, ENSMUSG00000097185, Tbc1d15, Tmem19, Helb, Tmbim4, Llph, Hmga2, Lemd3,
Tbk1, Xpot, Mir8104, Mirlet7i, Mon2, Usp15, ENSMUSG00000099088, Gm4129, Mettl1, Eef1akmt3, Tspan31, A730063M14Rik, Gli1, R3hdm2, ENSMUSG00000040195, ENSMUSG00000087163, Zbtb39, Atp5f1b, Timeless, Il23a, Mir6915, Myl6, Esyt1, Gm29585, Cdk2,
ENSMUSG00000087111, Gm12592, Pes1, Tbc1d10a, Lif, Mtmr3, Zmat5, Uqcr10, Znrf3, Pold2, Tbrg4, Upp1, Egfr, Sertad2, ENSMUSG00000096061, Peli1, Wdpcp, Mdh1, Tmem17, B3gnt2, ENSMUSG00000085665, Xpo1, Usp34, ENSMUSG00000087085, Fancl,
Rtn4, Eml6, Psme4, Wwc1, ENSMUSG00000081571, Mat2b, Gm5431, Or2v1, ENSMUSG00000080487, Canx, Rufy1, Col23a1, Xtbd1, Cdkl3, Uqcrq, Gm17334, Ccdc69, Gm12247, Zfp672, Sh3bp5l, Gm12258, 2810021J22Rik, Zkscan17, 4933439C10Rik, Nt5m,
4930412M03Rik, Shmt1, Tmem11, Akap10, Cox10, ENSMUSG00000087497, Elac2, Zkscan6, Myh2, Stx8, Cfap52, Pik3r5, Pik3r6, Ctc1, Gm12306, Alox8, Cyb5d1, Naa38, Trp53, Fxr2, Gm12309, Kctd11, Gabarap, Psmb6, Gp1ba,
Camta2, Kif1c, Inca1, Zfp3, Rpain, Nup88, Med31, 4930563E22Rik, ENSMUSG00000084599, Xaf1, Haspin, P2rx5, Pafah1b1, Sgsm2, ENSMUSG00000109715, Inpp5k, Crk, Timm22, Taok1, Phf12, Rpl23a, ENSMUSG00000065676, Lgals9, ENSMUSG00000055072, ENSMUSG00000084969,
Crlf3, Atad5, Rffl, Taf15, Gm11431, Myo19, Pigw, Usp32, Bcas3os2, Dhx40, Ska2, Prr11, ENSMUSG00000088184, ENSMUSG00000098943, ENSMUSG00000105025, Gm15892, Akap1, Mmd, B230206L02Rik, Chad, Pdk2, Dlx4, Spop, Atp5mc1, Nfe2l1,
Pnpo, Mir8103, Mir7235, Kpnb1, Psmb3, Cwc25, Fbxo47, Cdk12, Wipf2, ENSMUSG00000077285, Tns4, Cnp, Stat3, Coasy, Retreg3, Tubg1, Ifi35, Tmem106a, Nmt1, Hexim2, Arhgap27, Map3k3, Smurf2, ENSMUSG00000099125, Bptf,
Helz, ENSMUSG00000059706, Cacng4, Mir7223, Axin2, Prkar1a, Abca6, Map2k6, ENSMUSG00000085985, BC006965, Cog1, Fads6, Cdr2l, Mrpl58, ENSMUSG00000085651, Ubald2, St6galnac1, ENSMUSG00000098792, Gm34418, Tnrc6c, Gm11724, Syngr2, Gm20708, Usp36, Cbx8,
Eif4a3, Sgsh, Slc26a11, Tepsin, Ndufaf8, Mrpl12, Mcrip1, Arhgdia, ENSMUSG00000102881, Cbr2, Sectm1a, Fn3k, Rab10, Efr3b, Itsn2, Gm3625, Pum2, Sdc1, ENSMUSG00000096940, Ttc32, Smc6, Gen1, Gm47833, Nol10, ENSMUSG00000114024,
Gm49326, Gm4419, Taf1b, Klf11, Id2, Pxdn, Sh3yl1, Acp1, Cbll1, Bcap29, Snx13, Gm47371, Strn3, Gm47431, Arhgap5, Gm47488, Mbip, Mipol1, Prps1l3, Foxa1, Mdga2, Rps29, ENSMUSG00000099021, ENSMUSG00000105788, ENSMUSG00000106279,
ENSMUSG00000099250, ENSMUSG00000105145, ENSMUSG00000105398, Sos2, Arid4a, 3110056K07Rik, ENSMUSG00000114028, Dhrs7, Six4, Trmt5, Snapc1, Gm39473, Gm48226, Vti1b, Mir3067, Map3k9, Dcaf4, Rbm25, Gm47447, Zfp410, Gm47484, Ltbp2, Gm26531, Angel1, Efcab11,
Tdp1, Gm10433, Gm48296, Gm48585, Ppp4r3a, D130020L05Rik, Ubr7, Gm20604, Gon7, Gm28051, Serpina11, ENSMUSG00000101862, Glrx5, Gm16087, Cyp46a1, Yy1, Gm34220, Slc25a29, Tecpr2, Cinp, Gm48405, Bag5, Atp5mj, Tmem179, Nudt14,
9230104M06Rik, Tex22, Itgb8, Tasor2, ENSMUSG00000114091, Gm30239, Lyst, Gm47884, Gm48017, Rala, ENSMUSG00000113528, Gm48829, Trim27, Zscan12, Zkscan4, ENSMUSG00000113440, H2bc8, H2ac8, ENSMUSG00000104771, H1f4, H1f2, Cdkal1, Gm11365, Gm47157, Gm48694,
Gm48706, Tmem14c, Adtrp, Tbc1d7, Fam8a1, Tpmt, Kdm1b, Zfp169, ENSMUSG00000053181, Card19, Gm48548, Higd2a, Nop16, Rgs14, ENSMUSG00000098962, Klhl3, Gm34558, Gm5084, Dapk1, ENSMUSG00000076246, Zfp935, Ercc6l2, Cdc14b, 1810034E14Rik, Ptdss1,
Mterf3, Gm28557, Zfp874a, Gm38307, Zfp58, Srd5a1, Nsun2, Gm46430, Slf1, 2210408I21Rik, Arrdc3, ENSMUSG00000114554, Gm24295, Ccnh, Atg10, Fam151b, Zfyve16, AW495222, Gm5086, Rps18-ps4, Fcho2, Smn1, Naip6, Gtf2h2, Marveld2,
Cenph, Pik3r1, Cwc27, Srek1ip1, Rgs7bp, ENSMUSG00000114307, Gm38397, Gpbp1, Il6st, Parp8, Zbtb35, Gm3115, Gm8050, ENSMUSG00000091400, Gm3752, Abhd6, Fam107a, Gm20241, Fhit, Psmd6, Rtraf, Nudt13, ENSMUSG00000098542, ENSMUSG00000114288, Selenok,
Glt8d1, Spcs1, Pbrm1, Gnl3, Npy4r, Glud1, Shld2, Gm49034, Rgr, Gm17173, Cdkn3, Wdhd1, Socs4, Gm49150, Gm49189, ENSMUSG00000115060, 4930572G02Rik, Tep1, Gm26782, Pip4p1, Arhgef40, Gm49256, Traj16, Rem2, Slc7a8,
Ngdn, Dhrs4, Dcaf11, ENSMUSG00000053588, Gmpr2, Nedd8, Tinf2, Gm49067, Sdr39u1, Btf3-ps18, Mphosph8, Ift88, Lats2, Gm47810, Mipep, Mipepos, Arl11, Gm49298, Mir6541, Fbxo16, Gm48433, Gm38409, Gm47010, Rps2-ps5, Fhip2b,
Fndc3a, Gm41206, Rb1, Gm49165, Gm49164, Lcp1, ENSMUSG00000089733, Ccdc122, Lacc1, Akap11, Mtrf1, Diaph3, Klf5, Gm49237, Prr30, Fbxl3, Rpl19-ps5, Pcca, Rimoc1, Gm2093, Ttc33, ENSMUSG00000087532, Gm38282, Lifr, Spef2,
Brix1, Rad1, Otulin, Trio, Laptm4b, ENSMUSG00000115829, Polr2k, Gm16137, Atp6v1c1, Gm49254, Gm49452, Eif3e, Tnfrsf11b, Col14a1, Sack1a, 9130401M01Rik, Gm7691, ENSMUSG00000116498, Gsdmc, Efr3a, Dnaaf11, ENSMUSG00000116289, Ptk2, Gm49066, Slc45a4,
Arc, 4933427E11Rik, Jrk, Top1mt, Zc3h3, Ccdc166, Sack1h, Scrib, Mroh1, Hsf1, Bop1, Gm49413, Zfp251, Zfp7, Gm49527, Mb, Tst, Mpst, Ddx17, ENSMUSG00000105167, Atf4, Adsl, Slc25a17, Xpnpep3, St13,
Ep300, ENSMUSG00000080527, ENSMUSG00000103520, Rangap1, Wbp2nl, Cyp2d11, ENSMUSG00000098677, Gm20324, Ttll1, Nup50, Atxn10, Mirlet7c-2, Brd1, Pim3, ENSMUSG00000116190, 4833422M21Rik, Slc38a1, Rapgef3os1, Tmem106c, Asb8, Arf3, Gm49437, ENSMUSG00000116506, Cox14, Cers5,
ENSMUSG00000090500, 1110013H19Rik, Krt7, Gm671, Eif4b, Zfp740, Rarg, Sp1, Atp5mc2, Mir688, Zfp597, Trap1, Dnaja3, Hmox2, Alg1, Eef2kmt, Mettl22, Gm25805, Rsl1d1, 2610020C07Rik, Abcc1, Prkdc, Dnm1l, ENSMUSG00000089861, Fgd4,
Gm49776, 2510002D24Rik, Gm28539, Hira, Mrpl40, Klhl24, Parl, Dvl3, Gm16618, Ap2m1, Alg3, Eef1akmt4, Eef1ece2, Psmd2, Fam131a, Polr2h, Ehhadh, Gm49607, Mir8095, Eif4a2, Gm26569, Bdh1, Ncbp2, Ncbp2as2, Pak2,
Bex6, Osbpl11, Polq, Gsk3b, Arhgap31, Ccdc191, Qtrt2, Sidt1, Mir3081, Gm29686, Tbc1d23, Chmp2b, Gbe1, Samsn1, Nrip1, Gm45029, Mir99ahg, Gm49604, Mrpl39, ENSMUSG00000116885, Krtap26-1, Eva1c, Paxbp1, 4931406G06Rik, Son,
Donson, Gm10785, Smim11, Kcne1, Gm29805, Rcan1, Chaf1b, Kcnj15, Lca5l, Gm49797, Synj2, Tagap, T2, 1700010I14Rik, Map3k4, Dact2, Gm34510, Zfp943, Zfp942, ENSMUSG00000098164, Zfp945, Rnps1, D330041H03Rik, Tsc2, Nthl1,
Noxo1, Gfer, Hagh, Mapk8ip3, Haghl, Wdr24, Rhot2, Wdr90, Mettl26, Dusp1, Bnip1, Itpr3, Uqcc2, Gm49773, Smim29, ENSMUSG00000116884, Rps10, ENSMUSG00000087387, Gm49804, ENSMUSG00000086485, Taf11, Gm49801, Anks1, ENSMUSG00000088022, ENSMUSG00000117084,
ENSMUSG00000087693, Kctd20, Cdkn1a, Gm36199, ENSMUSG00000097305, Zfp870, Zfp763, Zfp81, Zfp414, Marchf2, Daxx, Tapbp, Gm19412, Gm50336, H2-DMa, Tap1, Psmb9, Tap2, Gm20496, Ppt2, Gm20460, Dxo, Whr1, Nelfe, Skic2,
Vars1, Tnf, Ddx39b, Tcf19, Tubb5, 2310061I04Rik, Atat1, Mrps18b, Ppp1r10, Gnl1, Prr3, H2-T10, ENSMUSG00000092277, Trim39, Rnf39, ENSMUSG00000090556, ENSMUSG00000118642, Adgrf5, Supt3, Cdc5l, Nfkbie, Rsph9, Srf, Ppp2r5d, Rpl7l1,
Ubr2, Gm20098, Kat2b, Sgo1, Pot1b, Ubxn6, Mir7b, A230051N06Rik, Nudt12, Man2a1, Ptprm, Zbtb14, ENSMUSG00000117069, Mir1195, Lpin2, Nlrc4, Ltbp1, Fam98a, Fez2, ENSMUSG00000091549, Gm33055, Galm, Sos1, ENSMUSG00000117446, Ppm1b,
1110020A21Rik, Prkce, Ttc7, 4833418N02Rik, ENSMUSG00000117361, ENSMUSG00000117414, Gm1976, Gm20939, Gm50065, Gm34804, Arhgap12, Rab18, Mkx, ENSMUSG00000117356, Abhd3, 4930563E18Rik, Gm18764, Rbbp8, Cables1, Cabyr, Rnf125, Polr2d, Gm26533, Gm6052, Apc,
Fam13b, Brd8, Kif20a, Lrrtm2, Pfdn1, Wdr55, Gnpda1, ENSMUSG00000099111, Rbm27, Gm4013, Tcerg1, Spink5, Trim36, Fem1c, Tmed7, Commd10, ENSMUSG00000117588, Dmxl1, Marchf3, Tcof1, Arsi, Arhgef37, Csnk1a1, Pcyox1l, 2700046A07Rik,
Fech, Gm50338, Nedd4l, Oacyl, Gm50119, Cep192, 4930549G23Rik, Rnmt, Mims1, Acaa2, Smad2, Ark2n, ENSMUSG00000056682, A330094K24Rik, Atp5f1a, Haus1, Gm19062, Rbfa, Nfatc1, Zfp236, Gm10524, 4930592I03Rik, ENSMUSG00000089744, Socs6, Ppp6r3,
Pitpnm1, Rad9a, Gm30082, Ssh3, Pcx, Peli3, Brms1, Ctsw, Cdc42ep2, Pola2, Syvn1, Majin, Ppp2r5b, Atg2a, Sf1, ENSMUSG00000079467, Trmt112, Dnajc4, Stip1, Cox8a, ENSMUSG00000024761, Tmem179b, Hnrnpul2, B3gat3, Asrgl1,
ENSMUSG00000024658, Tmem216, A430093F15Rik, Tmem132a, Ms4a15, Tle4, D030056L22Rik, 1110059E24Rik, Abhd17b, Klf9, Pabir1, Pip5k1b, ENSMUSG00000117979, Rfx3, D930032P07Rik, Jak2, Cd274, Minpp1, Gm54639, Lipk, Lipm, Lipa, Kif20b, Gm9042, Exoc6,
Tctn3, Entpd1, Zfp518a, Mir8092, Frat1, Rrp12, Erlin1, Cwf19l1, Scd1, Tlx1, Poll, Dpcd, Hps6, Ldb1, Arl3, Sfxn2, Nt5c2, Slk, 1700054A03Rik, Gm30381, Mxi1, Dusp5, Gm50394, ENSMUSG00000118099, Fhip2a,
B230217O12Rik, Vax1, Rab11fip2, ENSMUSG00000091378, Cacul1, ENSMUSG00000092655, Dclre1c, Bend7, Mcm10, 8030442B05Rik, Gm37975, Stam, Stamos, Gm38257, ENSMUSG00000086340, Mir7655, Bmi1, Apbb1ip, Ehmt1, Nelfb, Cysrt1, Entpd2, Paxx, Ubac1, Nacc2,
Pmpca, Entr1, Rexo4, Gm25541, Gm13421, Gbgt1, Odf2, Gle1, Pkn3, Zdhhc12, Slc25a25, Ak1, Zbtb43, Mapkap1, Psmd5, Gsn, Gm44443, Lhx2, Arpc5l, Qtman, Gm13481, Rbm43, ENSMUSG00000089609, Galnt5, Cobll1,
ENSMUSG00000086881, Gm49462, ENSMUSG00000116244, Gm13613, Klhl23, Mettl5, ENSMUSG00000085735, Gm26558, Dync1i2, Hat1, Pdk1, Map3k20, Sp3, Hnrnpa3, Gm24574, Cwc22, Nup35, Selenoh, Zdhhc5, Ube2l6, ENSMUSG00000091037, Psmc3, Gm13778, Ambra1, Dgkz,
ENSMUSG00000075020, Ehf, ENSMUSG00000070794, ENSMUSG00000083495, Pax6, Lin7c, Lpcat4, ENSMUSG00000099470, Thbs1, Gm13986, Gchfr, Chac1, Oip5os1, Rtf1, Tyro3, Gm28042, ENSMUSG00000087458, Jmjd7, Pla2g4f, AV039307, Ttbk2, Tubgcp4, Gm14018, Frmd5, B2m,
Shf, Bloc1s6, Bloc1s6os, Sqor, Cep152, Gm14011, Polr1b, Ckap2l, Gm14023, Sirpa, Snrpb, Nop56, Adissp, ENSMUSG00000082044, Pcna, ENSMUSG00000087377, Chgb, Fermt1, ENSMUSG00000085709, Jag1, Flrt3, Kif16b, Rrbp1, ENSMUSG00000092758, Gm14133,
Zfp937, Csnk2a1, Trib3, ENSMUSG00000081002, Gm14225, Gm14224, Gm37790, Src, 2010009K17Rik, Ralgapb, Ift52, Mybl2, Pkig, Gm11455, Dbndd2, Zfp335, Zfp335os, Gm25569, Stau1, Ube2v1, Ptpn1, Nfatc2, Zfp64, Gm14637, Atp5f1e,
Col9a3, Dido1, Slc17a9, Rgs19, Polr3k, Il7, Gm16685, 4930539M17Rik, Chmp4c, Ca13, Ythdf3, Mir124a-2, Mir124-2hg, Dnajc5b, ENSMUSG00000082766, Hltf, Tnfsf10, Mynn, Gpr160, Skil, Anxa5, 1810062G17Rik, Mir7009, Afg2a, Nudt6,
Intu, Hspa4l, 6430590A07Rik, Jade1, Rab33b, Gm38160, ENSMUSG00000102808, Gm38034, Cog6, Exosc8, Alg5, Commd2, Gm26850, Gmps, Ssr3, ENSMUSG00000048916, ENSMUSG00000103513, Gm5847, Bche, Golim4, Gm37256, 4921511C10Rik, Ppid, Tmem144, Tmem131l,
Trim2, Fcrl2, Mef2d, Cct3, Tsacc, Mir1905, Lamtor2, Slc50a1, Tpm3, Snapin, Prr9, Kplce, C2cd4d, Lingo4, Pogz, Selenbp1, Bnipl, Cers2, ENSMUSG00000093424, Tars2, Vps45, Otud7b, Polr3gl, Pex11b, Gm42957,
Notch2, Gm42821, ENSMUSG00000106227, Ptgfrn, Gm42941, Vangl1, ENSMUSG00000089916, Gm42678, Nras, Hipk1, Ptpn22, Rsbn1, ENSMUSG00000088016, Rap1a, ENSMUSG00000106359, Gstm7, Rtca, ENSMUSG00000093054, Gm43157, Gclm, Usp53, Gm43005, Fam241a, ENSMUSG00000106437, Egf,
Casp6, ENSMUSG00000105331, Gm42567, Tacr3, Gm9408, Metap1, Eif4e, Mir1956, Stpg2, Pdlim5, Gbp2, Lmo4, ENSMUSG00000064960, Sh3glb1, ENSMUSG00000074196, Mcoln2, Gng5, Prkacb, Ifi44, Ptgfr, Zzz3, Zranb2, ENSMUSG00000105834, 1810013D15Rik, Cth,
Srsf11, ENSMUSG00000083186, Rps20, Gm24016, Nsmaf, ENSMUSG00000096388, Trp53inp1, Dpy19l4, Slc26a7, Otud6b, Map3k7, Rars2, Orc3, Smim8, Aptx, ENSMUSG00000082008, Smu1, Nfx1, Arid3c, Vcp, Tln1, Creb3, Or13c7d, Clta, Rnf38,
Ncbp1, Tstd2, Xpa, Gm568, Ctnnal1, Ptpn3, ENSMUSG00000073846, Musk, Lpar1, Cdc26, Prpf4, Rnf183, Wdr31, Alad, Tnc, Gm11413, Snapc3, ENSMUSG00000054351, Gm49890, Caap1, Mysm1, ENSMUSG00000086251, ENSMUSG00000085835, Pgm1, 0610043K17Rik,
Leprot, Slc35d1, Gm12731, Cdcp2, Yipf1, Magoh, Nrdc, Rnf11, Slc5a9, Skint2, Stil, Pdzk1ip1, Rad54l, Mast2, Gpbp1l1, Nasp, Mutyh, Toe1, Eif2b3, Dynlt4, Btbd19, ENSMUSG00000095676, Dph2, Tmem125, Exo5,
Ppt1, Heyl, ENSMUSG00000089588, Macf1, Gm12915, Oscp1, Lsm10, Zmym6, Tmem35b, ENSMUSG00000087575, Tmem234, Eif3i, Tmem39b, Zcchc17, Snrnp40, Pum1, ENSMUSG00000077323, Gm28872, Gm23055, Rpa2, Pigv, Cd52, Kdm1a, ENSMUSG00000101493, Mul1,
Gm13030, Pla2g2e, Ubr4, Szrd1, Fbxo42, Zbtb17, Spen, ENSMUSG00000048406, Fblim1, 2510039O18Rik, Clcn6, Cenps, Gm16188, Rere, ENSMUSG00000098385, A430005L14Rik, Lrrc47, Wrap73, Pex10, Prkcz, Ccnl2, Plekhn1, ENSMUSG00000105800, Gatad1, Akap9,
Cyp51, Gm43112, Steap1, Sri, Dbf4, Slc25a40, Cd36, Kmt2e, 5031425E22Rik, Srpk2, Asb10, Rheb, Paxip1, Gm43611, Gm26608, Mapre3, Khk, Nrbp1, Gm9970, Gm43809, Rbks, Gm43851, Fgfr3, ENSMUSG00000106896, Nelfa,
Mxd4, Msantd1, Zbtb49, Lyar, Qdpr, ENSMUSG00000105459, Gm43266, Pgcka1, Pgm2, C030018K13Rik, Ube2k, Pds5a, Atp8a1, Gm5108, Ociad1, Usp46, Snora26, Dancr, Gm43416, Cenpc1, ENSMUSG00000106282, Tmprss11g, Csn2, Cxcl1, Mthfd2l,
Cdkl2, Art3, ENSMUSG00000089809, Slc10a6, Gm43333, Spp1, Gm42793, Gm43302, Gbp6, ENSMUSG00000105826, Gm22557, Gfi1, ENSMUSG00000072762, Pgam5, Fbrsl1, Grk3, Gm43246, Usp30, Alkbh2, Mmab, 2210016L21Rik, Rplp0, Rab35, 1110006O24Rik, Cit,
Gm14508, Tbx3, Slc8b1, Ddx54, Rita1, Aldh2, Gm42879, Pheta1, Ppp1cc, P2rx4, Mlxip, Clip1, Gm43797, Gm43661, Snrnp35, Tmed2, Ubc, Gm10382, Dhx37, Sfswap, ENSMUSG00000104873, Mrps17, Rcc1l, B230377A18Rik, Rfc2,
Tmem270, Mettl27, Bud23, Dnajc30, Baz1b, Nsun5, Prkrip1, Fis1, Trip6, Gnb2, Agfg2, Mepce, Zcwpw1, 6330403L08Rik, Dnaaf5, ENSMUSG00000086873, Get4, Mafk, ENSMUSG00000064694, Gm43557, Wipi2, Fbxl18, ENSMUSG00000104836, Fam220a, Smim10l3,
Aimp2, ENSMUSG00000079109, ENSMUSG00000105150, Bhlha15, Smurf1, Zkscan5, Rnf6, Usp12, Rpl21, Rasl11a, Rfc3, ENSMUSG00000106734, Rpa3, Umad1, Gm45062, Smim30, 1110019D14Rik, Met, Capza2, St7, ENSMUSG00000098567, ENSMUSG00000098767, ENSMUSG00000098874, Lsm8, ENSMUSG00000106874,
ENSMUSG00000088885, Iqub, Wasl, Tmem229a, Gcc1, Impdh1, Calu, Smo, Lncpint, Gm43800, Exoc4, Gm1401, Bpgm, Gm13862, Ndufb2, Gm16272, Casp2, Tcaf2, Tcaf1, Tpk1, Rny3, Zfp862-ps, Cycs, 5430402O13Rik, Hnrnpa2b1,
Mindy4, Herc6, Tigd2, Gprin3, Mmrn1, A430010J10Rik, Igkv1-108, Eif2ak3, Kcmf1, Gm20383, Ino80b, Mob1a, Paip2b, Pcbp1, 1600020E01Rik, Copg1, Rab7, Eefsec, ENSMUSG00000107561, Plxna1, Hdac11, Xpc, Lsm3, Slc6a6, Mrps25,
ENSMUSG00000045095, 4930511E03Rik, Mitf, Foxp1, Gm20705, Gm44116, Shq1, ENSMUSG00000098674, Edem1, Jagn1, Emc3, Fancd2, Gm44232, Tamm41, Mkrn2, Dcp1b, Rad52, ENSMUSG00000097831, Wnk1, Gm44148, Gm15884, Cdca3, Usp5, Ptms, Mrpl51,
Ncapd2, Gm44487, Rad51ap1, Ferry3, Clec2d, Gabarapl1, Magohb, Gm44958, Smim10l1, Gm43984, Gm44238, Ddx47, BC049715, Slco1a7, Gm44068, Gm43910, Sspn, ENSMUSG00000107964, Etfbkmt, Resf1, Ndufa3, Cnot3, ENSMUSG00000085039, Tmc4, Rps9,
Ttyh1, Rdh13, Dnaaf3, Isoc2a, Zfp628, Zfp579, Zfp954, Gm44697, 1810019N24Rik, Nop53, ENSMUSG00000093249, C5ar2, Inafm1, Sympk, Foxa3, Opa3, Trappc6a, Bloc1s3, Nkpd1, Apoc2, Bcl3, Zfp111, Zfp93, Zfp61, Ethe1

Transcription factor: Elf5 (E74-like factor 5)
